Organism: Homo sapiens
Source: ENCORI (starBase), predicted sites supported by Argonaute CLIP-seq

Targets (2031):
BNC2, SAMD12, CHST3, GID4, KLHL2, SLC16A9, ASB1, C3orf52, PLAGL2, UQCC6, RUNDC1, PGM2L1, SFXN2, DEDD, LATS2, GATAD1, PLAG1, GLE1, PRPF4, DAD1, CDC50A, FNIP1, AKAP1, RNF31, MEGF9,
RAB23, PLOD2, CCDC14, ZNF236, ZNFX1, NUP62, CR2, VHL, APH1A, SVIL, GEN1, SLC25A36, KIAA1671, SYNM, DDHD1, LIN52, FAM168A, GNPTAB, SYT16, SPOCK3, HIVEP2, ZFP36L2, CDK2AP2, ARMC8, ZFPM2,
HELLS, CRK, NCR3LG1, RDX, MRPL43, CHRM3, CAMK2N2, ZFHX4, CALD1, ABL2, ATP8B1, PTPDC1, ZNF746, BCL2L11, PPP1R12B, GPR137B, CBX1, ZNF367, SLC45A4, SSH2, SUSD6, MFSD8, HSPA4L, SLC25A39, VRK1,
PTPRT, MED28, DIDO1, YWHAZ, PPARA, SOX11, SLC2A13, USP36, XPO7, ENPP4, SLC22A23, FBXL18, USP32, VPS29, CHD2, MYCT1, HK1, CIB2, VPS35, SFXN5, CHORDC1, SLK, ZNF417, SNX25, REEP3,
PHYHIPL, CCDC3, ARID4B, SH2B3, APMAP, SLC24A3, PAN3, WDFY2, PLXNA1, YTHDF2, ITPKB, GPAM, S1PR1, GPR107, ZNF326, KIF23, WDR48, NFIA, KIAA0513, XRCC2, BCOR, STK11, MAP1B, PIK3R1, ZBTB5,
CHRNA2, GRIN2A, ZNF468, SAP30BP, IQSEC2, DYNC1LI2, CDV3, TRIM71, ATAD2, NABP1, KIF16B, LETMD1, TMEM123, TMEM50A, IPCEF1, LTV1, TNPO1, PDE4D, AKTIP, LIF, BMPR2, ANK2, FZD4, CTSS, WDR82,
CHMP3, GDF11, C9orf40, AL136295.5, FNDC3A, RTL8A, FAABTP, PTPA, BFAR, IPO8, IGF1R, HP1BP3, CARD8, CNOT7, BTF3L4, RBM47, FANCM, PRICKLE1, CSGALNACT1, TRERF1, AP1G1, IGF2, HIPK1, RFX3, MRPL18,
RTN2, TVP23B, GABRA1, STX17, ITPRID2, RAB18, LAMC1, USP53, IGHMBP2, ZCCHC24, CCP110, HYCC1, TEAD1, FMR1, AGFG2, LTAP1, SLC41A1, LARP4B, GNG12, ANKRD52, CXCL8, SPRED2, NTN4, SGK3, SOD2,
IP6K1, SH3BGRL2, GADD45B, DTWD2, OSR2, SERPINE1, KDM2A, SPATA2, ATF5, TBC1D2, JPT1, PROX1, ARHGEF3, SDC2, CAMTA2, MBNL2, ZNF627, EIF1AD, FAM168B, TXNIP, RHOC, RASL11B, TTPAL, DYNLT3, ULK1,
GPBP1, PTPRD, ILF3, RPS10-NUDT3, CRCP, FOXQ1, NCEH1, FBXO21, PDGFB, ZNF385A, BSCL2, USP16, PSME4, CAV1, RNF128, PXYLP1, SFT2D1, ZNF441, CIT, E2F1, SKIDA1, GOLGA7, TIMP2, ZKSCAN8, DDX5,
FOXF2, COQ7, LNPEP, PPP1R15B, MAL2, RNF169, PXDN, LUZP1, EIF5A2, EMC1, RHOF, GFAP, HSPH1, CHD1, SIRT3, LDLRAP1, ASAP1, PARD6B, SLC35D1, TNFSF11, ZNF543, DERL2, AHRR, NR4A2, NR2F2,
GGA2, LPCAT2, ATP2B4, NFIB, URGCP, STK17B, SAMD10, MED13L, TFAP4, MBOAT2, HSD17B7, ELOVL6, MPDU1, TRIP11, ZNF697, GAK, CSNK1G1, EPAS1, LAMTOR5, ZNF678, TAX1BP1, MSMO1, ACVRL1, DSP, TES,
KCNJ8, USP24, DDX3Y, AP5S1, MAPK9, ZBTB7A, PKNOX1, ZNF250, PRKAR2B, PLXNA2, IRF1, COA5, CEMIP2, SMCR8, MUC1, ZNF626, CENPN, RUBCN, UBQLN4, PDGFRA, NHSL3, SYDE1, PTPN3, ITPRIPL2, PIGK,
ZNF799, STX3, STC1, SLC7A5, ZNF724, PRKAA1, SNX16, MAPK1, RAB11FIP5, UBXN2A, STAG1, CHURC1, MPZL1, TCIM, PKN2, MAT2B, ATP11B, AC104452.1, CASP8, KATNAL1, NUP58, UBE3C, PPP2R2A, SLC30A10, SOX5,
SRGAP1, POLD3, CROT, AKIRIN1, SLC6A11, CHIC1, FEZ2, LAMP2, RSBN1L, UBAP2L, FILIP1L, ATG2A, GOLIM4, GOLGA1, SH3GLB1, DLG3, CDC23, PHLPP2, CYB5R3, ZFYVE9, FEM1B, RPL17-C18orf32, CDS1, ACBD5, EPDR1,
SEC23A, TNFRSF21, AHNAK, TMEM9B, ARID4A, ZC3H12C, CCDC6, JAK1, CDC37L1, RB1, SAMD8, TOLLIP, AC099811.2, ARFGEF3, IKBIP, TSG101, PSMA4, LIMA1, USP46, VEGFA, UNKL, DCBLD2, RBFOX1, RPP14, NR2C2,
ZNF473, RAD18, KIF1B, GCC2, MXI1, TASOR, YOD1, ITCH, POGLUT3, VDR, OXR1, CRIM1, GID8, IER3IP1, ORAI1, SUGP2, BCCIP, LNX2, ADIPOR1, SNPH, MIER3, FGD4, EGFR, HADHB, RND3,
P2RX4, CEP170B, PEAR1, SERTAD2, EPHA7, PTEN, PGAP1, MBNL1, COG5, GRK3, AC132217.2, F2RL1, MAN1C1, RNF141, LAMP3, CREB3L2, ARMH3, LARP1B, ANGEL2, TRAM2, IRX4, DPYSL2, METTL3, EEF2K, EIF3M,
CTDSPL, ARHGAP35, SHCBP1, MSANTD4, OLIG1, RO60, DCLRE1B, CSTB, TBC1D13, TSKU, CAPZA1, GBP3, EIF4G2, ZNF217, GAN, PHACTR4, N4BP1, ZNF704, NDEL1, FMNL3, ACOX1, TMEM170B, SCP2, CPEB2, NDUFAF3,
PDCD4, CEMIP, NAA40, ARL1, FAM117A, PHC3, BTBD1, E2F2, GIGYF2, SRRT, TSC1, PDPR, SAMTOR, ITFG1, FAM3C, CERS6, LEFTY2, ADARB1, AHR, ELOA, FXR1, PREX1, TXLNA, SELENOI, ELK3,
SPATS2, SMOC2, PALS1, MAP3K1, CAMTA1, NEDD4L, UBN1, MAPKAPK2, GBF1, TLR7, MTPAP, NR2C1, POC1B-GALNT4, GMFB, HABP4, HOXA6, RAB10, CCDC25, PPP1R9B, PSD, SACS, MRPL19, CXCL6, GALNT3, YTHDF3,
TIMMDC1, RSL1D1, RPN1, FRMD6, ACADSB, PSD3, PPP6R3, MYO5C, RAB8B, WDR37, SYNJ2, MTDH, ITGA4, KIT, IGF2R, PAFAH1B2, CD69, ANO6, INTS14, TRIP10, PRRX1, TNFAIP1, ARHGAP12, SMG1, ATXN1,
PIP4K2A, TOM1L1, KIF13A, PTPRG, KLHL24, CPD, OCRL, FBH1, CDKN2AIP, KDM1B, ITPR1, GPR180, LARP1, CAPN7, ERGIC1, TNFRSF19, MORF4L1, OTUD1, HNRNPUL1, TMEM167A, CAMK2D, AL445685.3, GINS1, MRPL24, TXNDC12,
ADGRL2, MMP2, SET, RTN1, DHX40, CYBRD1, WAC, NAGK, HPGD, TCEAL1, SSH1, EFHD2, TAGAP, CLOCK, IGDCC3, NF2, CRYAB, ARL6IP1, ZNF518A, RAB5C, FAM13B, SLC67A2, PBK, SEC23IP, RGL1,
INO80D, CCNJ, MINK1, RRM2, AL135905.2, TEX2, MBD5, PNPLA3, CEP97, SYT1, FAF2, SLC29A2, STXBP1, TRIR, RELA, SRFBP1, BUD23, CEBPZOS, RBM12B, VAMP3, KBTBD2, ARL5B, HTD2, KCNN2, STK38,
RBL2, ATRN, CLUH, BMP6, ABHD12, WDR26, OTULIN, RORB, WEE1, SMYD2, KIF1A, PGP, ARL13B, PDS5A, FHIP2A, TNRC6B, ENPP5, JRK, ARL8B, PRKCB, DDI2, NIN, PTAR1, ZNF512B, PRNP,
USF1, CCDC137, KBTBD6, CAPRIN1, WASF2, CHRM2, NEO1, SEMA3C, POLK, ZNF696, INHBB, R3HDM1, RRN3, ZNF587, HECA, HNRNPUL2-BSCL2, MALT1, TNRC6C, SPARCL1, MINDY2, PEAK1, KPNA2, ZBTB38, DCUN1D4, REST,
PLD1, ANKMY2, WDFY3, PPP3R1, DLL4, ZNF148, RORC, KMT2B, AEBP2, EDEM1, LGR4, NPTX1, FASTK, FKBP9, GINM1, WFS1, SSU72, MAP3K14, U2SURP, TADA2B, SLC36A1, SRSF8, RAB22A, SEC16A, MYNN,
ZC3H11A, TBL1X, MED17, HAUS8, GNS, ZNF711, MAPK6, TTYH3, C5, SUDS3, ASB6, EFR3A, SMAD6, RFFL, AP2B1, KLHL28, SFT2D2, FAM120C, RICTOR, COX20, MED9, KIF11, TERF2IP, LRPPRC, ZNF496,
FMNL2, MIER2, PPM1L, THSD4, NLGN2, POLR3H, PHACTR2, ABI2, EIF4A2, FBXW11, THEM4, NECAP1, UBE2B, RNF150, MYSM1, CFLAR, SRPX, PALLD, UGCG, PRRG1, RCAN3, TRIM6, ST3GAL1, STARD4, CAPNS1,
VASH1, USP31, SPRYD3, GATAD2B, GRHL2, RAB11A, POGZ, ENTPD5, SMARCC2, ATP1B3, PHF14, AKR7A2, STX6, LCLAT1, PAK2, CASP2, CRY2, ARHGAP42, VEZT, GDNF, NUP43, CCNG2, SQSTM1, EZH2, NCOA7,
DCAF8, ZBTB18, NBEAL2, SLC46A3, MAPK7, SCARA5, GHITM, YME1L1, CHERP, CRAMP1, KCNJ6, YIPF4, OTUD7B, GPR176, PRRT3, SETD5, ORMDL3, PIP4P1, CALCOCO2, CRKL, CNNM3, TCAIM, CABLES1, HSPA8, SCLY,
ANKRD29, NRBP1, LRP6, LPXN, FCHO2, INHBE, DCTN4, PPHLN1, ARHGAP31, SYT13, BAG5, UBE2Q2, SCAMP2, ZNF597, CDK2, EIF4B, NRP2, NPM1, USP28, PSMB2, MAPRE3, MDFIC, ARL4C, VCP, ATP6V1D,
RBBP6, EIF4EBP2, TMED10, FBXO11, USP12, TACC1, POLQ, SLC10A7, KMT2C, TNFRSF10B, EMSY, ZNF2, CRYBG3, CUL3, AKAP9, KIAA1191, AMOTL1, SMAD7, QSER1, EPHA4, ATE1, TMEM131L, ARF3, SLC25A12, SMAD5,
MMP14, LAMP1, DUSP2, ZC3H14, BBIP1, USP30, ZBED6, GOLM1, SNTB2, TBCEL, PTDSS1, FAM222B, FNDC3B, AL162417.1, ZNF12, CHML, APPL1, TUSC3, NR4A3, MATCAP2, H1-0, CPOX, ADAM19, SNIP1, SOCS6,
RPRD1B, LPGAT1, ELAVL2, PFKP, SPTBN1, DDIAS, MRPL17, EZH1, M6PR, CANX, MYCBP2, SETD7, MIGA1, USP6NL, KMT2A, ERCC6, KIF3C, LAPTM4A, C18orf32, F2R, HNRNPUL2, ADPRHL1, FBXL3, FICD, CDCA8,
NPHP3, ZNF202, TSC22D1, RPRD2, CALU, SHANK2, TAOK2, ZNF230, LCORL, PBRM1, PTP4A2, MECP2, GABARAP, LASP1, LIMD1, ZNF532, THBS1, PPP3CA, MARCHF7, FOSL2, TMEM245, CASP7, GSE1, S100A4, GPR137C,
NEDD4, TXNDC9, FBLN1, TPRG1L, POLE3, ACVR2B, HMGB3, BARX2, GK5, MRI1, NBEA, DICER1, GIMAP8, CBFB, MAB21L1, RPL37, ABCA1, SNX8, FBXO31, PGRMC1, FRMD4A, ESRP1, ZNF134, ZXDB, DSTYK,
EPCAM, TLCD4, EPC2, SSX2IP, EEIG1, REV3L, TMOD3, TRIM37, ARMC5, IRAK2, AZGP1, MKRN3, MBD2, MAML3, GALNT17, PIKFYVE, SCML2, CIP2A, GARS1, MAP4, MFN2, DDX3X, BNIP3L, AC073612.1, PI4K2A,
CLSTN1, LDLR, TGOLN2, GNB4, BACE1, MAP3K7, BCL6, KMT2E, GINS4, GCNT4, KMT5B, CNOT12, ZNRF3, SHMT2, KAT6A, CX3CL1, DCUN1D1, OSTM1, TRPS1, CSRNP3, TMEM121B, ACTR1B, TMEM109, BAMBI, GPR157,
TUBB4A, ATG16L1, VPS13C, PKD2, RAPGEF5, XPR1, MNT, CEP164, TET2, ZDHHC1, UBE2K, OTX1, FOXO3, SERINC1, KIF3B, SRSF2, SLC7A11, IQSEC1, E2F3, MRE11, GPR12, POLR3G, MTCL2, PHF23, HAUS5,
CADM2, CD164, YES1, NAA50, SPARC, MCC, ERBB3, MRPS25, TTLL11, H2AZ2, UGT8, FAM8A1, CAMSAP2, EXOC4, PAM, ATM, SAR1B, SEMA7A, AC120057.2, GLUL, FZD3, EXOC8, CEP120, ADRB1, ANKIB1,
RASGEF1A, VCPKMT, CD99L2, XPO6, TGFBR2, ALKBH5, CDKN1A, TANC2, MBNL3, KIF14, HEG1, E2F7, PTK2, HS2ST1, PRPF40A, YWHAQ, BEND4, PPP1R26, PPIG, HACD3, PLXND1, DTX3L, PTCH1, ELOVL2, ADORA2B,
MOB1B, SLC16A6, RAB31, MAP4K4, GPATCH8, HIF1AN, MAST2, MMP3, FZD6, CNIH1, XRRA1, RPS6KA2, MIOS, NR1D2, MYO9A, NBL1, NKIRAS1, PDIK1L, GDAP1, TIGAR, FITM2, CMTM3, KCNB1, STK4, TSEN2,
DNAJC5, CCSAP, MIDN, REEP5, RBM25, METTL14, OTUD4, SKA2, FJX1, CUX1, ANKRD13C, STARD7, EGLN3, HEATR5A, SLC60A2, LRRC57, TMEM25, PALM, IFNLR1, TIMM17A, CREBZF, ETNK1, HMGN3, KLHL12, REV1,
IFNAR1, RABGAP1, WDR20, BTG1, SOCS7, G3BP2, TMEM127, ZNF827, KDM6B, THRB, AC093884.1, RTL6, ZBTB47, PRKAR1A, BEND7, KLHL42, QNG1, SON, DST, SIK1, PHF6, FOXK2, DKK1, TBC1D17, ZSCAN29,
TLL1, SYNJ2BP, MTMR4, RAB11FIP1, UQCRC1, IRF2, FAM110C, TMEM168, XRN1, DAB2, FOXJ2, TTL, ABHD2, ZNF239, ARHGEF5, DCAF7, CREBRF, CDK6, TMEM87B, CAMK2N1, SREK1, CPNE1, SEPTIN2, SPTY2D1, SATB2,
CCDC71L, TMTC2, NNT, CYB5B, CCNL1, BCL11B, HMGA2, CYREN, VEZF1, ATG12, DDOST, RAB11FIP4, SLC39A6, INTS6L, PUDP, MLLT1, STYX, BECN1, SRSF6, INTS6, C6orf120, KEAP1, LHFPL2, PTP4A1, TSC22D2,
PGAP6, UNC5D, DEK, EPHA2, SRSF10, DDX6, DDX20, GPR156, POLE4, PLCB1, BHLHE41, NTM, DYNLT1, SLC17A5, TMF1, ZFYVE21, MLLT10, HIP1R, HOXD8, MXD1, LIN7C, DNAJA2, MAP3K3, SRXN1, SGMS1,
RAB3B, FAM199X, TMCC1, PXK, SKI, GAS1, BTBD10, WDR33, LYSMD3, TMEM64, NT5E, PLSCR4, ETF1, SEPTIN7, ABCG1, ATP2B1, FRYL, ZBTB41, ADCY6, RAB5B, CMPK1, PDCD6-AHRR, RGMB, SGSM2, HELZ2,
DPP8, COMMD6, SOWAHC, GNB5, TMPPE, CEP55, ARFGEF2, MTF1, ANKRD54, POFUT1, STK35, ATP6V0E1, MYT1L, RALGDS, CREB5, LRIG1, RSF1, ZNF791, HIF1A, SNX17, NETO2, SLC16A14, BAHD1, FAM120A, RAB6A,
VANGL1, RAD23B, DNASE2, PANX1, ACTL6A, TUFM, GTPBP10, KCTD20, ZBTB43, ARPP19, CCS, TNRC6A, SBNO1, SRCIN1, BAZ1B, DNAJC9, PIGM, UNC93B1, ZNF260, DEF8, GNL3L, RAB12, TFAP2C, LARP4, MLXIP,
SUCO, PLPP3, VGLL3, ATF7, USP3, SYBU, RSBN1, SPTLC2, CD109, PPP4R3B, CNOT6L, TRIM22, MTUS1, MID1, NAV2, MAPRE1, PKIA, JOSD1, ZBTB21, H2BC3, SP1, MYO1C, IRF8, FYCO1, NXPE3,
GOPC, ATMIN, MKNK2, DIS3, PROSER3, MFF, CDC42EP3, MMD, RAPGEF2, PDPN, RCAN1, PRRG4, ARHGAP18, EFCAB14, PPP6R2, MTERF4, LRATD2, ALDH5A1, ATP6V0A2, ZMYND11, FNBP1L, SLC7A1, DLC1, SAMD9L, SLAIN1,
VPS26A, NPAT, DENND11, LEFTY1, DCP2, SFMBT1, QDPR, PDZD11, CLDN12, MIGA2, CLCC1, ZSWIM4, PFN2, ATL3, PLEKHG1, CLIP4, AKT1, CHD9, TRIB1, SNX12, SH3PXD2A, GPR158, UBR5, TM2D2, CMTM4,
ZMYM2, NUAK1, TBC1D2B, SPOPL, RPL13, CAPRIN2, RPS6KA3, DFFA, ASAP2, COX10, MSTO1, FAM3A, GIPC2, BSDC1, SLC2A3, PPP6C, TRAPPC14, HSD17B11, GALNT4, CIPC, ROCK2, PURA, STAT3, SEPTIN9, ZBTB4,
HOXB3, INPP5F, STMP1, ABHD10, MAP3K9, ESR1, KHK, MCM3, CFL2, RRAGD, EID2B, PHF1, PON2, MCL1, CSDE1, ZBTB34, BDKRB2, SNRK, AKAP11, BIRC6, ACADVL, MIMS1, BACH1, SOBP, ECT2,
DNAJB9, ERCC4, DYRK2, SPPL3, GALK2, GRHL1, ZFYVE26, RGP1, HEY2, CXCL12, VDAC1, ABRAXAS2, SACM1L, SNX13, SOCS5, PEX5L, HYCC2, IPO5, PDRG1, SRPK1, FAM13A, PTPN4, BRWD1, FKRP, MFAP5,
CNOT4, ACBD3, ZNF320, RNF38, GRAMD1A, TAOK1, UCHL1, PFKFB3, SMNDC1, APP, COX7A2L, DHDDS, CRTC2, TCF7L1, RUFY2, KLHDC10, NUFIP2, IMPDH1, DHX33, CARNMT1, SIKE1, PTPN9, GATC, SOX12, MDM4,
RIT1, ABHD3, EHD4, LCOR, SCAMP5, CLCN6, NICN1, FOXA1, KLF11, KLHL15, CDCA7L, SIN3B, POGLUT1, EREG, KIRREL1, LMAN1, UBA52, UBTD2, TBC1D20, SOS1, SHOC2, ICMT, SYK, SLAIN2, NNAT,
B4GALT3, PDCD2, SRSF1, MTMR3, F3, BRMS1L, PIK3C2A, USF2, ADCY2, CLIC4, TMEM9, MGAT4A, BTG3, ZXDA, ZNF805, UBR3, NFAT5, JUNB, MAP3K12, PRXL2A, ZNHIT6, ANKRD50, SNX5, LIMK1, MYLK,
DLG5, MAK16, ZKSCAN1, KLHL20, FBXL5, FOXRED2, PSIP1, TMED4, PANK2, SUZ12, AFAP1, CREB1, USF3, ITGB8, GCNT3, NAB1, CD320, LRRC58, SLC46A1, ARNT2, PIGS, COL4A2, GAB1, VMA12, PLEKHA3,
RNASEL, RCCD1, TMEM267, EEIG2, SC5D, STK40, ALCAM, BTBD7, MRPS16, AMPD2, ZNF443, CCSER2, MCCC2, ANP32E, SLC38A1, ARFGAP2, ZNF714, SDC1, NXF1, RAP2C, AAK1, TANC1, CSNK1A1, RGS4, RNF149,
IRF2BP2, IRF9, ZNF800, ANKFY1, SH2D3C, GNAI2, LDLRAD3, KLF10, STC2, FKBP14, AP5B1, DNM1L, FKTN, MME, DCUN1D3, TWF1, MKLN1, UBE2F-SCLY, TOP3B, ENDOD1, ABLIM1, MYH10, CUX2, FBXO10, PECAM1,
PHF3, SNX11, CTSB, GLCE, DMRTA2, SLC2A4RG, SOX4, ACD, NCOA3, AREL1, CAPN15, TTC9, SEMA4B, PKD1, PHTF2, TRAPPC4, DCAF5, BROX, JCAD, TSPAN9, DUSP3, AL121758.1, EXPH5, NHLRC3, LIN7B,
ALDH1L2, TRAPPC10, SPART, SMOC1, TLE4, ASF1B, FTO, CELF1, NUDT3, EPHB4, FAM219B, FRS2, NCAPG2, RBAK, TLNRD1, STOM, GIGYF1, IKZF2, ZFX, NFYA, MSL1, MAP7, ARHGAP5, MFAP3L, SLC35F5,
DDX56, AKAP5, WIPF2, RIC8A, SLC2A4, DAZAP2, VPS50, FAM169A, TIGD5, ZDHHC17, TMEM181, GP2, BTN3A1, GIMAP5, ADAM9, RBL1, ZFP91, RNH1, FOXP1, SGTB, PTGFRN, HAPSTR1, REPIN1, ST3GAL2, AZIN1,
DENND2C, C1QTNF6, TOPORS, ARHGAP24, PRR15, MASTL, ARID5B, SH3BP5, GLO1, ADAR, CTSA, KLF3, RABEP1, CAAP1, ATG2B, CCDC47, GIT2, RNF145, CHAF1A, ZFHX3, ARHGAP29, CNOT9, RAN, KPNA1, TMBIM6,
SLC33A1, FGFR1, MAML1, RPA2, ARHGEF18, RAB35, AP1S3, GATD1, COPS8, GTPBP4, TCF4, LUZP2, ACSL4, HPS5, VLDLR, ITGA11, DGCR8, TIMP3, JAKMIP1, KCTD10, IPO7, TMEM138, LYPD6, SMG7, SIRPA,
TMT1A, SLC25A44, CETN3, ZRANB1, IRGQ, CD44, ZDHHC9, ARK2N, HMBOX1, THAP1, MCAM, ARIH1, TOMM70, RPL13A, NCKAP5, EZR, HELZ, TPPP, RBBP7, PGM5, TNKS2, TET3, GAS7, RASAL2, TBX3,
SWI5, TP53INP1, CD46, SESN2, GIMAP1-GIMAP5, RASSF2, RSRP1, TMX3, RELL1, METAP1, ERO1B, ABCE1, AL031708.1, MPZL2, SLC50A1, MTPN, TMEM50B, PPP2R3A, RNMT, CYB5R5, MYL12B, NPAS2, PRKAB2, MARCHF5, XPNPEP3,
JPT2, PARP1, LUC7L2, PPP1R16B, SYNE2, SECISBP2L, MYBL1, GNPDA2, UEVLD, CMTR2, TUBB4B, ELK4, ZBTB20, POU2F1, TMEM100, SLTM, CCND2, NSD2, HIPK3, LRPAP1, SGPL1, UBE4A, ERBIN, MKRN1, EFNB1,
TMEM183A, FOXJ3, NPC2, ADIPOR2, CMKLR1, CELF2, PIGA, APPBP2, SIK3, SENP1, RASD1, SLC22A5, NIPA1, PDK3, ANKRD9, PAWR, MED14, FEM1C, TNFRSF10D, CYP26B1, ADD1, TRIOBP, PBX3, RBBP9, PRKACB,
ZNF180, THAP2, MAP3K20, NUDT11, CCDC93, MAP3K5, MEX3D, TBL1XR1, NOL7, AGO1, ASF1A, GOSR1, CSRNP1, OGA, CDH13, MARCHF8, TMEM47, TSPYL2, SMIM12, APCDD1, SNX9, SPRY4, GOLGA3, CELSR2, TNFRSF11B,
SLC40A1, NREP, CACUL1, CEP170, AVL9, UBE2W, KLHL6, ST13, CEP57, MYCN, SYAP1, NUP205, FBXO28, GOLM2, PDLIM5, IFNAR2, MAN1A1, MCM7, DENND5B, FBXO45, PHF2, YTHDF1, SCAMP1, BLCAP, ZNF622,
CEP350, BAZ2A, CARHSP1, PKMYT1, UBC, ALPP, RRP1B, RDH11, MAP3K2, ATXN3, SASH1, PPP1R21, ITGA2, CMTM6, KDM5B, HBP1, IQGAP1, DNAJC27, CDC42BPB, GUCY1A1, CENPQ, CBX7, PAFAH1B1, MYO19, METTL4,
PURB, RPS6KA5, SEC22C, TUSC2, LSM14B, ZNF606, ARHGEF17, EDA2R, SLC5A3, PRSS23, HSPA13, BIRC5, TMEM43, SRPRB, RORA, TNFSF10, STX12, TBC1D9, SLC35E1, ARF6, C5orf24, RAB8A, FAM177A1, MEX3B, COMMD7,
ZHX2, TOB2, ZNF18, CCND1, EIF2S1, BICD2, MVK, NKX3-1, EPS8, ZNF264, SUN1, FHIP2B, LONP2, CDC25A, RPL27A, BNIP2, BRF1, CNOT6, SRSF7, MTHFR, CDC40, MAT2A, HECTD2, MGA, PAPOLA,
SRSF12, ZNF317, MOSPD2, WDR1, ERP29, SLC6A8, PCMTD1, MLLT6, C2CD2, TIPARP, ZNF717, SLF2, CUL1, NR3C1, SERP1, AQP1, NPTXR, RETREG3, WDTC1, RNF6, TLCD3A, RSRC2, NAGPA, ST8SIA2, GABPB1,
WASL, ZNF383, XRCC6, UNK, ATG101, PANK3, UBE2I, EMG1, AP001273.2, BCL7A, DENND10, IGF2BP1, UBXN7, SS18L1, LGALSL, MEF2A, UHMK1, IL1RAP, ATP13A3, ALDH1A3, ACTR10, SLC30A7, OGT, AEN, CDKN2B,
LTBP2, NECTIN1, SHTN1, NIBAN1, RBSN, BCL2L2, DUT, SLC4A7, TENT5C, QKI, PALM2AKAP2, RAI14, ARL4A, PCDHAC1, URI1, TNFSF4, RLIM, HOOK3, MYB, PNKD, TGFB1I1, ZBTB33, NKTR, TRIM8, TNRC18,
PIAS2, DUS4L-BCAP29, PPP1R3B, ASH1L, TET1, MED12L

microRNA: hsa-miR-373-3p
